Relations of Homo sapiens ARHGAP32 in MSigDB transcription factor motif sets, through Pathway Commons

ARHGAP32 has its expression controlled by FOXA1; JUN; MEF2A; NFE2; PAX4; PGR; RUNX1; TCF3; ZEB1.